# Gtf2a1 (general transcription factor II A, 1)

Organism: Mus musculus
Source: TFLink, small- and large-scale evidence

Targets (2):
- Prm1 (protamine 1)
- Tnp1 (transition protein 1)
